# ZHX3 (zinc fingers and homeoboxes 3)

Organism: Homo sapiens
Source: TransmiR v3, ChIP-seq

Level 1: binding at a predicted promoter (12):
hsa-mir-10396a hsa-mir-12136 hsa-mir-153-1 hsa-mir-3648-2 hsa-mir-422a hsa-mir-4745 hsa-mir-4757 hsa-mir-4793 hsa-mir-486-1 hsa-mir-551b hsa-mir-6859-2 hsa-mir-7-3

Level 2: binding at a promoter supported by high-throughput data (7):
- hsa-mir-4642
- hsa-mir-583
- hsa-mir-4750
- hsa-mir-3621
- hsa-mir-1253
- hsa-mir-4727
- hsa-mir-4485
